Organism: Gallus gallus
Source: Gene Ontology annotations
Aspect: molecular function
Evidence codes: IBA biological aspect of ancestor; IEA electronic annotation; ISS sequence or structural similarity

Genes annotated directly (10):
- TPP1 (tripeptidyl peptidase 1): enables, IBA; IEA
- NCSTN (nicastrin): contributes to, IEA
- SHH (sonic hedgehog): enables, IEA; ISS
- IHH (indian hedgehog): enables, ISS
- F9 (coagulation factor IX): enables, IEA; ISS
- PCASP1 (paracaspase 1): enables, IBA; IEA
- PSMB5 (proteasome subunit beta 5): enables, IBA
- LOC428593 (plasminogen-like): enables, IBA
- JMJD7 (jumonji domain containing 7): enables, IBA; IEA
- PLG (plasminogen): enables, IBA

Genes annotated directly: enables, IEA (43):
- ADAM10 (ADAM metallopeptidase domain 10)
- ADAM17 (ADAM metallopeptidase domain 17)
- ADAMTS13 (ADAM metallopeptidase with thrombospondin type 1 motif 13)
- ADAMTS15 (ADAM metallopeptidase with thrombospondin type 1 motif, 15)
- ADAMTS20 (ADAM metallopeptidase with thrombospondin type 1 motif 20)
- ADAMTS5 (ADAM metallopeptidase with thrombospondin type 1 motif 5)
- ADAMTS9 (ADAM metallopeptidase with thrombospondin type 1 motif 9)
- ATG4B (autophagy related 4B cysteine peptidase)
- BACE1 (beta-secretase 1)
- CAPN7 (calpain 7)
- CASP6 (caspase 6)
- CASP8 (caspase 8)
- CORIN (corin, serine peptidase)
- CPNE1 (copine 1)
- CTSB (cathepsin B)
- CTSD (cathepsin D)
- CTSH (cathepsin H)
- ECE1 (endothelin converting enzyme 1)
- FAP (fibroblast activation protein alpha)
- FURIN (furin, paired basic amino acid cleaving enzyme)
- HTRA3 (HtrA serine peptidase 3)
- IDE (insulin degrading enzyme)
- KDM8 (lysine demethylase 8)
- LRRC27 (leucine rich repeat containing 27)
- MBTPS1 (membrane bound transcription factor peptidase, site 1)
- MMEL1 (membrane metallo-endopeptidase-like 1)
- MMP1 (matrix metallopeptidase 1)
- MMP13 (matrix metallopeptidase 13)
- MMP2 (matrix metallopeptidase 2)
- MMP9 (matrix metallopeptidase 9)
- NLN (neurolysin)
- PAPPA (pappalysin 1)
- PARL (presenilin associated rhomboid like)
- PCSK1 (proprotein convertase subtilisin/kexin type 1)
- PCSK5 (proprotein convertase subtilisin/kexin type 5)
- PCSK6 (proprotein convertase subtilisin/kexin type 6)
- PCSK9 (proprotein convertase subtilisin/kexin type 9)
- PSEN1 (presenilin 1)
- REN (renin)
- TMEM59 (transmembrane protein 59)
- TRABD2A (TraB domain containing 2A)
- TRABD2B (TraB domain containing 2B)
- ZMPSTE24 (zinc metallopeptidase STE24)

Shown not to apply (2):
- HGF (hepatocyte growth factor): enables, IBA
- MST1 (macrophage stimulating 1): enables, IBA

Further genes annotated to more specific terms (280):
A0A3Q2UC66, A0A3Q2UIC2, A0A3Q2UPW6, A0A8V0WZG5, A0A8V0X645, A0A8V0X6E3, A0A8V0X8L2, A0A8V0X900, A0A8V0XAE5, A0A8V0XF68, A0A8V0XFW7, A0A8V0XIR6, A0A8V0XNF0, A0A8V0XW86, A0A8V0XWV7, A0A8V0XX66, A0A8V0Y120, A0A8V0Y5I8, A0A8V0Y7Y2, A0A8V0YA33, A0A8V0YA35, A0A8V0YET1, A0A8V0YEU5, A0A8V0YIQ4, A0A8V0YJC3,
A0A8V0YKI3, A0A8V0YL38, A0A8V0YQY6, A0A8V0YSD8, A0A8V0YTQ0, A0A8V0Z537, A0A8V0Z7W3, A0A8V0Z880, A0A8V0ZGA5, A0A8V0ZTX9, A0A8V0ZU57, A0A8V0ZV91, A0A8V0ZWW0, A0A8V0ZXT9, A0A8V0ZYE0, A0A8V1A4K2, A0A8V1API4, ACE, ACR, ACRL, ADAM11, ADAM12, ADAM19, ADAM20, ADAM20L,
ADAM22, ADAM23, ADAM32, ADAM32L1, ADAM32L2, ADAM33, ADAM8, ADAM9, ADAM9L, ADAMDEC1, ADAMTS1, ADAMTS10, ADAMTS12, ADAMTS14, ADAMTS17, ADAMTS18, ADAMTS19, ADAMTS2, ADAMTS3, ADAMTS4, ADAMTS6, ADAMTS7, ADAMTS8, ADAMTSL2L, ADGB,
AFG3L2, APEH, APEHL, ATG4A, ATG4C, ATP23, BACE2, BLMH, C1R, C1S, C2, CAPN1, CAPN10, CAPN11, CAPN13, CAPN14, CAPN15, CAPN2, CAPN3, CAPN6, CAPN8, CAPN9, CASP1, CASP10, CASP14,
CASP18, CASP2, CASP3, CASP7, CELA1, CELA2A, CELA3B, CFD, CFI, CFLAR, CSMD3, CTRC, CTRL, CTSC, CTSE1, CTSE2, CTSG, CTSK, CTSL2, CTSO, CTSS, CYM, DDI2, DPP4, ECE2,
ECEL1, ESPL1, F10, F12, F2, F3, F7, GZMA, GZMK, GZMM, HABP2, HM13, HTRA1, HTRA2, IMMP1L, IMMP2L, KEL, KLK7, KLKB1, LGMN, LMLN, LOC100857834, LOC100857883, LOC100858579, LOC101748744,
LOC101750376, LOC107049069, LOC107050476, LOC107051160, LOC107052288, LOC107054567, LOC112530482, LOC112531814, LOC112532140, LOC121106428, LOC121106429, LOC121107389, LOC121108129, LOC121108149, LOC121108718, LOC418421, LOC420160, LOC423176, LOC424199, LOC424748, LOC426093, LOC428867, LOC768817, LONP1, LONP2,
MASP1, MASP2, MBTPS2, MEP1A, MEP1B, MIPEP, MME, MMP10, MMP11, MMP15, MMP16, MMP17, MMP23A, MMP24, MMP27, MMP28, MMP7, NRDC, NRIP2, NTL, OMA1, OMP, OVCH2, PAMR1, PAPPA2,
PCASP2, PCASP3, PCSK2, PCSK7, PGA3, PGB, PGC2, PHEX, PIGK, PITRM1, PLAT, PLAU, PMPCB, PREP, PREPL, PROC, PROZ, PRRG3, PRRG4, PRSS12, PRSS2, PRSS23, PRSS3, PRSS35, PRSS55,
PRSS57, PSEN2, PSMB7, PTK2, Q90628, RHBDD1, RHBDF1, RHBDL1, RHBDL3, SEC11A, SEC11C, SENP1, SENP2, SENP6, SENP7, SFRP1, SPG7, SPPL2A, SPPL2C, SPPL3, SPRTN, ST14, TASP1, THOP1, TINAG,
TINAGL1, TLL1, TLL2, TMPRSS11D, TMPRSS11F, TMPRSS12, TMPRSS13, TMPRSS15, TMPRSS2, TMPRSS3, TMPRSS4, TMPRSS5, TMPRSS6, TMPRSS7, TMPRSS9, TPP2, TYSND1, UBAC2, UCHL1, USP1, USP10, USP13, USP16, USP20, USP30,
USP33, USP37, USP48, USP49, YME1L1

GO term: endopeptidase activity
Catalysis of the hydrolysis of internal, alpha-peptide bonds in a polypeptide chain.
Identifier: GO:0004175
Parent terms: is a peptidase activity
Child terms with annotated genes: aspartic-type endopeptidase activity (56); cysteine-type endopeptidase activity (64); metalloendopeptidase activity (88); serine-type endopeptidase activity (118); threonine-type endopeptidase activity (3); signal peptidase activity (5); oligopeptidase activity (1)
